Structure: upper jaw
Species: Mus musculus
Database: Alliance of Genome Resources curated wild-type expression
Identifier: EMAPA:17924
Parent terms: part of jaw
Child terms with annotated genes: palatal shelf (1204); premaxilla (143); upper lip (158); upper jaw skeleton (627); upper jaw mesenchyme (114); upper jaw alveolar sulcus (6); upper jaw tooth (943); secondary palate (231); upper jaw epithelium (83)
Aspect: anatomical structure
Further genes annotated only to more specific terms: 2277

Genes expressed here (60):
- Ahr (aryl-hydrocarbon receptor): (TS21, RT-PCR) PMID:10048155; (TS22, RT-PCR) PMID:10048155
- Arnt (aryl hydrocarbon receptor nuclear translocator): (TS21, RT-PCR) PMID:10048155; (TS22, RT-PCR) PMID:10048155
- Bach1 (BTB and CNC homology 1, basic leucine zipper transcription factor 1): (TS21, RT-PCR) PMID:15578713; (TS22, RT-PCR) PMID:15578713
- Birc5 (baculoviral IAP repeat-containing 5): (TS22, RT-PCR) PMID:15578713; (TS21, RT-PCR) PMID:15578713
- C1qtnf3 (C1q and tumor necrosis factor related protein 3): (TS23, RNA in situ) PMID:21267068
- Cav3 (caveolin 3): (TS22, RT-PCR) PMID:15578713; (TS21, RT-PCR) PMID:15578713
- Chst13 (carbohydrate sulfotransferase 13): (TS22, RNA in situ) PMID:15953540; (TS26, RNA in situ) PMID:15953540
- Clec11a (C-type lectin domain family 11, member a): (TS22, RT-PCR) PMID:15578713; (TS21, RT-PCR) PMID:15578713
- Cyp1a1 (cytochrome P450, family 1, subfamily a, polypeptide 1): (TS22, RT-PCR) PMID:10048155; (TS21, RT-PCR) PMID:10048155
- Dlx2 (distal-less homeobox 2): (TS21, RNA in situ) PMID:7893603
- Dmp1 (dentin matrix protein 1): (TS22, RT-PCR) PMID:15578713; (TS21, RT-PCR) PMID:15578713
- Dnm3os (dynamin 3, opposite strand): (TS21, knock-in reporter) PMID:18985749; (TS23, knock-in reporter) PMID:18985749
- Dpp6 (dipeptidylpeptidase 6): (TS21, RT-PCR) PMID:20817268; (TS22, RT-PCR) PMID:20817268; 6 more
- Epha4 (Eph receptor A4): (TS22, knock-in reporter) PMID:20014408
- Epha7 (Eph receptor A7): (TS27, RNA in situ) PMID:8541219
- Evx2 (even-skipped homeobox 2): (TS22, RT-PCR) PMID:15578713; (TS21, RT-PCR) PMID:15578713
- Ext1 (exostosin glycosyltransferase 1): (TS21, RNA in situ) PMID:10878610
- Ext2 (exostosin glycosyltransferase 2): (TS21, RNA in situ) PMID:10878610
- Extl1 (exostosin-like glycosyltransferase 1): (TS21, RNA in situ) PMID:10878610
- Fgf18 (fibroblast growth factor 18): (TS22, RNA in situ) PMID:16123981
- Fmod (fibromodulin): (TS23, RNA in situ) PMID:21267068
- Gad1 (glutamate decarboxylase 1): (TS22, western) PMID:9177246
- Gal (galanin and GMAP prepropeptide): (TS22, immunohistochemistry) PMID:19263439; (TS21, immunohistochemistry) PMID:19263439
- Gpx7 (glutathione peroxidase 7): (TS23, RNA in situ) PMID:21267068
- Gsk3a (glycogen synthase kinase 3 alpha): (TS28, knock-in reporter) PMID:23185619
- Gsk3b (glycogen synthase kinase 3 beta): (TS28, knock-in reporter) PMID:23185619
- Hba-x (hemoglobin X, alpha-like embryonic chain in Hba complex): (TS22, RT-PCR) PMID:15578713; (TS21, RT-PCR) PMID:15578713
- Hdac3 (histone deacetylase 3): (TS21, RNA in situ) PMID:20979029
- Ibsp (integrin binding sialoprotein): (TS22, RT-PCR) PMID:15578713; (TS21, RT-PCR) PMID:15578713
- Itgb5 (integrin beta 5): (TS21, RNA in situ) PMID:7848840
- Klk1b4 (kallikrein 1-related pepidase b4): (TS22, northern) PMID:8050368; (TS23, northern) PMID:8050368; 2 more
- Lgals7 (lectin, galactose binding, soluble 7): (TS22, RT-PCR) PMID:15578713; (TS21, RT-PCR) PMID:15578713
- Mab21l2 (mab-21-like 2): (TS22, RNA in situ) PMID:10495284
- Mcpt4 (mast cell protease 4): (TS23, RNA in situ) PMID:21267068
- Mdk (midkine): (TS21, RNA in situ) PMID:1689730; (TS21, RNA in situ) PMID:7698992
- Mdm2 (MDM2 proto-oncogene): (TS22, western) PMID:9651526
- Meis2 (Meis homeobox 2): (TS21, RNA in situ) PMID:41253813
- Msrb3 (methionine sulfoxide reductase B3): (TS23, RNA in situ) PMID:21267068
- Msx1 (msh homeobox 1): (TS21, RNA in situ) PMID:7577436; (TS22, RNA in situ) PMID:7577436
- Myb (Myb proto-oncogene, transcription factor): (TS21, RT-PCR) PMID:15578713; (TS22, RT-PCR) PMID:15578713
- Ndrg1 (N-myc downstream regulated gene 1): (TS23, RNA in situ) PMID:21267068
- Nr3c1 (nuclear receptor subfamily 3, group C, member 1): (TS21, RT-PCR) PMID:10048155; (TS22, RT-PCR) PMID:10048155
- Ntf3 (neurotrophin 3): (TS21, northern) PMID:8050368; (TS24, northern) PMID:8050368; 2 more
- Nutf2 (nuclear transport factor 2): (TS23, RNA in situ) PMID:21267068
- Phospho1 (phosphatase, orphan 1): (TS22, RNA in situ) PMID:39831750; (TS21, RNA in situ) PMID:39831750; 1 more
- Ppp1r17 (protein phosphatase 1, regulatory subunit 17): (TS21, RT-PCR) PMID:15578713; (TS22, RT-PCR) PMID:15578713
- Prss12 (serine protease 12 neurotrypsin (motopsin)): (TS23, RNA in situ) PMID:21267068
- Ramp3 (receptor (calcitonin) activity modifying protein 3): (TS23, RNA in situ) PMID:21267068
- Rara (retinoic acid receptor, alpha): (TS22, northern) PMID:10100049
- Sfrp2 (secreted frizzled-related protein 2): (TS22, RNA in situ) PMID:9853965
- Sh3pxd2b (SH3 and PX domains 2B): (TS26, RNA in situ) PMID:20137777
- Shh (sonic hedgehog signaling molecule): (TS21, RNA in situ) PMID:21455944
- Smo (smoothened, frizzled class receptor): (TS22, RT-PCR) PMID:21859383; (TS27, western) PMID:21859383; 10 more
- Sost (sclerostin): (TS27, immunohistochemistry) PMID:21329818
- Spag5 (sperm associated antigen 5): (TS22, RNA in situ) PMID:23351521
- Spp1 (secreted phosphoprotein 1): (TS22, RT-PCR) PMID:15578713; (TS21, RT-PCR) PMID:15578713
- Tgfb1 (transforming growth factor, beta 1): (TS23, northern) PMID:8050368; (TS22, RNA in situ) PMID:2015789; 2 more
- Tgfb2 (transforming growth factor, beta 2): (TS21, northern) PMID:8050368; (TS22, northern) PMID:8050368; 1 more
- Tgfb3 (transforming growth factor, beta 3): (TS21, northern) PMID:8050368; (TS22, northern) PMID:8050368; 1 more
- Trps1 (transcriptional repressor GATA binding 1): (TS21, RNA in situ) PMID:18054290; (TS22, RNA in situ) PMID:14516672
